# phosphatase activity

Organism: Aspergillus nidulans FGSC A4
Source: Gene Ontology annotations
Aspect: molecular function
Evidence codes: IBA biological aspect of ancestor; IEA electronic annotation

Catalysis of the hydrolysis of a phosphoric monoester, releasing a phosphate.

Genes annotated directly: enables, IBA (15):
ANIA_08063 ANIA_01873 ANIA_08389 ptyA ANIA_07918 ANIA_04983 ANIA_08363 ANIA_11111 ANIA_01218 ANIA_04653 ANIA_09355 ANIA_10864 ANIA_00952 ANIA_10039 ANIA_08555

Genes annotated directly: enables, IEA (24):
ANIA_10563, ANIA_03841, ANIA_11023, ANIA_05512, ANIA_08053, ANIA_01216, ANIA_01012, psrA, nemA, ANIA_00925, dspC, ANIA_10429, ANIA_02493, ANIA_00392, ANIA_06040, ppt1, ANIA_06325, ANIA_08288, ANIA_02970, fbp1, ANIA_07314, ANIA_07710, ANIA_09497, ANIA_07745

Genes annotated directly: enables, IBA; IEA (9):
- ANIA_10282 (damage-control phosphatase ARMT1 family protein)
- ANIA_05830 (haloacid dehalogenase, type II)
- ANIA_09518 (uncharacterized protein)
- ANIA_00564 (putative histidine acid phosphatase)
- ANIA_05173 (uncharacterized protein)
- yphA (tyrosine phosphatase family protein)
- phyA
- ANIA_02539 (uncharacterized protein)
- ANIA_02361 (haloacid dehalogenase, type II)

Further genes annotated to more specific terms (66):
- ANIA_08720 (histidine phosphatase family protein)
- dspD (protein msgA)
- ANIA_10446 (metallophosphoesterase family protein)
- ANIA_02360 (purple acid phosphatase family protein)
- rai1
- ANIA_02472 (PP2C family serine/threonine-protein phosphatase)
- ptpA (protein ptpA)
- ANIA_03212 (5'/3'-nucleotidase SurE)
- ANIA_02124 (phosphatase PAP2 family protein)
- ptpB (tyrosine protein phosphatase PTP1)
- pphA
- ANIA_00103 (uncharacterized protein)
- pps1 (tyrosine/serine/threonine protein phosphatase PPS1)
- ANIA_10780 (putative phosphatidylinositol-3,4,5-trisphosphate 3-phosphatase)
- AN1769
- ANIA_02008 (phosphatidylglycerophosphatase)
- ANIA_01671 (phosphatase PAP2 family protein)
- ANIA_06362 (putative arsenate reductase (Arc2))
- ANIA_04057 (RNA 5'-triphosphatase domain-containing protein)
- ANIA_10844 (bifunctional nucleoside/nucleotide kinase/histidine phosphatase family protein)
- cyaA
- ANIA_07034 (inositol monophosphatase family protein)
- ANIA_07142 (protein pacA)
- ANIA_06562 (NIF domain protein)
- ptcF (type 2C protein phosphatase PTC5)
- ANIA_07044 (histidinol-phosphatase)
- triA (putative mRNA capping nucleoside-triphosphatase)
- ANIA_05751 (putative DNA 3'-phosphatase Tpp1)
- ANIA_10064 (uncharacterized protein)
- ANIA_06251 (polyphosphatase DDP1)
- ANIA_05980 (Rtr1/RPAP2 family protein phosphatase)
- cnaA
- ANIA_09186 (protein aphA)
- bimG
- ANIA_04055 (acid phosphatase PHOa)
- ptcG (type 2C protein phosphatase PTC1)
- isn1 (IMP 5'-nucleotidase)
- ANIA_01358 (PP2C family serine/threonine-protein phosphatase)
- ANIA_10824 (bifunctional fructose-2,6-bisphosphate 2-phosphatase/6-phosphofructo-2-kinase)
- cdcA (phosphoprotein phosphatase CDC14)
- ltpA (tyrosine protein phosphatase LTP1)
- fcpA (protein-serine/threonine phosphatase)
- ANIA_00914 (type 2C protein phosphatase PTC6)
- ANIA_01945 (putative haloacid dehalogenase-like hydrolase)
- sitA (protein sitA)
- ANIA_09402 (uncharacterized protein)
- ANIA_10533 (putative alpha,alpha-trehalose phosphate synthase subunit TPS3)
- ANIA_04348 (HAD family hydrolase)
- ANIA_04085 (protein phosphatase 2A structural subunit TPD3)
- ANIA_06188 (HD domain-containing protein)
- ANIA_00164 (putative serine/threonine-protein kinase ppg1A)
- ANIA_04045 (Spo7-like protein)
- cnaB (calcineurin regulatory subunit B)
- ANIA_01292 (phosphatase PAP2 family protein)
- ANIA_05939 (bifunctional metallophosphatase/5'-nucleotidase)
- ANIA_02688 (PAP2 domain protein)
- phzA (protein ppzA)
- ssuA (RNA polymerase II subunit A C-terminal domain phosphatase)
- qutG
- nimT (tyrosine protein phosphatase nimT)
- ANIA_10714 (phosphatidate phosphatase App1 family protein)
- ANIA_04140 (uncharacterized protein)
- ppmA (type 2C protein phosphatase PTC7)
- ANIA_00802 (phosphatidate phosphatase PAH1)
- ANIA_00605 (phosphatidate phosphatase App1 family protein)
- orlA (putative alpha,alpha-trehalose-phosphate synthase subunit Tps2)

Identifier: GO:0016791
Synonyms: phosphoric monoester hydrolase activity
Parent terms: is a phosphoric ester hydrolase activity
Child terms with annotated genes: acid phosphatase activity (5); alkaline phosphatase activity (3); histidinol-phosphatase activity (1); polynucleotide 5'-phosphatase activity (2); phosphoprotein phosphatase activity (43); nucleotidase activity (9); phosphatidylglycerophosphatase activity (1); phosphoglycolate phosphatase activity (2); carbohydrate phosphatase activity (7); pyridoxal phosphatase activity (1); lipid phosphatase activity (7); polynucleotide 3'-phosphatase activity (1); sedoheptulose-bisphosphatase activity (1); sorbitol-6-phosphatase activity (1); inositol phosphate phosphatase activity (7); phosphatidylinositol phosphate phosphatase activity (8); fructose-1-phosphatase activity (1); ribitol-5-phosphatase activity (1); 4-phosphoerythronate phosphatase activity (1); pseudouridine 5'-phosphatase activity (1)
